GO term: phosphatidylcholine transfer activity
Species: Macaca mulatta
Database: Gene Ontology annotations
Description: Removes phosphatidylcholine from a membrane or a monolayer lipid particle, transports it through the aqueous phase while protected in a hydrophobic pocket, and brings it to an acceptor membrane or lipid particle.
Identifier: GO:0120019
Synonyms: phosphatidylcholine carrier activity
Parent terms: is a phospholipid transfer activity
Aspect: molecular function
Evidence codes: IEA electronic annotation

Genes annotated directly: enables, IEA (7):
- ABCA3 (ATP binding cassette subfamily A member 3)
- MTTP (microsomal triglyceride transfer protein)
- PITPNA (phosphatidylinositol transfer protein alpha)
- PITPNB (phosphatidylinositol transfer protein beta)
- PLTP (phospholipid transfer protein)
- STARD7 (StAR related lipid transfer domain containing 7)
- TMEM63B (transmembrane protein 63B)
